# transcription export complex 2

Organism: Homo sapiens
Source: Gene Ontology annotations
Aspect: cellular component
Evidence codes: IBA biological aspect of ancestor; IDA direct assay; IEA electronic annotation; IPI physical interaction

A protein complex that couples SAGA-dependent gene expression to mRNA export at the inner side of the nuclear pore complex (NPC). The TREX-2 complex is tethered to the inner side of the NPC via the nucleoporins Nup1 and Nup60; in S. cerevisiae it contains Sac3p, Thp1p, Sem1, Sus1p and Cdc31p.

Genes annotated directly (6):
- CETN3 (centrin 3): part of, IPI PMID:22307388; IDA PMID:23591820
- SEM1 (SEM1 26S proteasome subunit): part of, IPI PMID:22307388
- PCID2 (PCI domain containing 2): part of, IPI PMID:22307388; IDA PMID:23591820; IBA
- MCM3AP (minichromosome maintenance complex component 3 associated protein): part of, IPI PMID:22307388; IDA PMID:23591820; IBA
- CETN2 (centrin 2): part of, IPI PMID:22307388; IDA PMID:23591820
- ENY2 (ENY2 transcription and export complex 2 subunit): part of, IPI PMID:22307388; IDA PMID:23591820; IBA; IEA

Identifier: GO:0070390
Synonyms: Sac3-Thp1-Sus1-Sem1-Cdc31 complex; TREX-2 complex
Parent terms: is a nuclear protein-containing complex
